Organism: Homo sapiens
Source: Harmonizome dataset Rummagene Transcription Factor Associations 2026
Set type: transcription factor
Association: gene-transcription factor associations from automated text-mining of biomedical literature
Measurement: association by text-mining

Genes (29):
LZTR1, NUP85, SPATS2L, GAK, SNAPC1, PBK, RCN1, PRPF8, NDUFA3, CRBN, RPS18, HAUS8, MRPL52, EIF2AK1, TRAF7, PHPT1, AMD1, BCL2L12, TCF7L2, SNRPB, GMIP, TAGLN, ATP1B3, CDK4, ABCC4,
ALMS1, MOCS3, DDX46, ELOVL5

Set: PMC12103066-FEBS-292-2688-s001.pdf-97-ZNF195_ZNF195
Study: PMC12103066
